Transcription factor: NRF1 (nuclear respiratory factor 1)
Organism: Homo sapiens
Source: TFLink, small- and large-scale evidence (part 3 of 4)

Targets, continued:
MRPS5, MRPS6, MRPS7, MRPS9, MRRF, MRS2, MRTFA, MRTFB, MRTO4, MS4A13, MSANTD1, MSANTD2, MSANTD3, MSANTD4, MSC, MSH2, MSH3, MSH4, MSH5, MSH6, MSI1, MSI2, MSL1, MSL2, MSL3,
MSMO1, MSMP, MSN, MSR1, MSRA, MSRB1, MSRB2, MSRB3, MST1, MST1R, MSTN, MSTO1, MSX1, MSX2, MT-ND3, MT-ND4, MT-ND4L, MT-ND6, MT1A, MT1E, MT1F, MT1G, MT1H, MT1HL1, MT1X,
MT2A, MT3, MTA1, MTA2, MTA3, MTAP, MTARC1, MTARC2, MTCH1, MTCH2, MTCL1, MTCL2, MTCP1, MTDH, MTERF1, MTERF2, MTERF3, MTERF4, MTF1, MTF2, MTFMT, MTFP1, MTFR1, MTFR1L, MTFR2,
MTG1, MTG2, MTHFD1, MTHFD1L, MTHFD2, MTHFD2L, MTHFR, MTHFS, MTHFSD, MTIF2, MTIF3, MTM1, MTMR10, MTMR11, MTMR12, MTMR14, MTMR2, MTMR3, MTMR4, MTMR7, MTMR9, MTNAP1, MTNR1B, MTOR, MTPAP,
MTPN, MTR, MTRES1, MTREX, MTRF1L, MTRFR, MTRNR2L1, MTRR, MTSS1, MTSS2, MTTP, MTURN, MTUS1, MTUS2, MTX1, MTX2, MTX3, MUC1, MUC12, MUC20, MUS81, MUTYH, MVB12A, MVB12B, MVD,
MVK, MVP, MX1, MX2, MXD1, MXD3, MXD4, MXI1, MXRA5, MXRA7, MXRA8, MYADM, MYB, MYBBP1A, MYBL1, MYBL2, MYBPC2, MYBPHL, MYC, MYCBP, MYCBP2, MYCBPAP, MYCL, MYCN, MYD88,
MYDGF, MYEOV, MYG1, MYH10, MYH14, MYH7, MYH9, MYL11, MYL12A, MYL12B, MYL3, MYL4, MYL5, MYL6, MYL6B, MYL9, MYLIP, MYLK, MYLK3, MYMX, MYNN, MYO10, MYO15A, MYO15B, MYO16,
MYO18A, MYO18B, MYO19, MYO1B, MYO1C, MYO1D, MYO1E, MYO1F, MYO1H, MYO5A, MYO5B, MYO5C, MYO6, MYO7A, MYO9A, MYO9B, MYOC, MYOCD, MYOD1, MYOM2, MYOM3, MYORG, MYOZ3, MYPOP, MYRF,
MYRIP, MYSM1, MYZAP, MZF1, MZT1, MZT2A, MZT2B, N4BP1, N4BP2, N4BP2L1, N4BP2L2, N4BP3, NAA10, NAA11, NAA15, NAA16, NAA20, NAA25, NAA30, NAA35, NAA38, NAA40, NAA50, NAA60, NAA80,
NAAA, NAALADL2, NAB1, NAB2, NABP1, NABP2, NACA, NACAD, NACC1, NACC2, NADK, NADK2, NADSYN1, NAE1, NAF1, NAGA, NAGK, NAGLU, NAGPA, NAGS, NAIF1, NALF1, NALF2, NAMPT, NANOS1,
NANP, NANS, NAP1L1, NAP1L3, NAP1L4, NAP1L5, NAP1L6P, NAPA, NAPB, NAPEPLD, NAPG, NAPRT, NARF, NARS1, NARS2, NASP, NAT10, NAT14, NAT9, NATD1, NAV1, NAV2, NAV3, NAXD, NAXE,
NBEA, NBEAL1, NBEAL2, NBL1, NBN, NBPF1, NBPF11, NBPF12, NBPF15, NBPF19, NBPF26, NBPF3, NBPF9, NBR1, NCAN, NCAPD2, NCAPD3, NCAPG, NCAPG2, NCAPH, NCAPH2, NCBP1, NCBP2, NCBP2AS2, NCBP3,
NCCRP1, NCDN, NCEH1, NCK1, NCK2, NCKAP1L, NCKAP5L, NCKIPSD, NCLN, NCOA1, NCOA2, NCOA3, NCOA4, NCOA5, NCOA6, NCOA7, NCOR1, NCOR2, NCR3LG1, NCS1, NCSTN, NDC1, NDC80, NDE1, NDEL1,
NDFIP1, NDFIP2, NDN, NDNF, NDRG1, NDRG2, NDRG3, NDRG4, NDST1, NDST2, NDST3, NDUFA1, NDUFA11, NDUFA12, NDUFA13, NDUFA2, NDUFA3, NDUFA5, NDUFA6, NDUFA7, NDUFA8, NDUFA9, NDUFAB1, NDUFAF1, NDUFAF3,
NDUFAF4, NDUFAF5, NDUFAF6, NDUFAF7, NDUFAF8, NDUFB1, NDUFB10, NDUFB11, NDUFB2, NDUFB3, NDUFB4, NDUFB5, NDUFB6, NDUFB7, NDUFB8, NDUFB9, NDUFC1, NDUFC2, NDUFC2-KCTD14, NDUFS1, NDUFS2, NDUFS3, NDUFS5, NDUFS6, NDUFS7,
NDUFS8, NDUFV1, NDUFV2, NDUFV3, NEBL, NECAB2, NECAB3, NECAP1, NECAP2, NECTIN1, NECTIN2, NECTIN3, NECTIN4, NEDD1, NEDD4, NEDD4L, NEDD8, NEDD8-MDP1, NEDD9, NEFH, NEFL, NEFM, NEGR1, NEIL1, NEIL2,
NEIL3, NEK1, NEK10, NEK11, NEK2, NEK4, NEK5, NEK6, NEK7, NEK8, NEK9, NELFA, NELFB, NELFCD, NELFE, NEMF, NEMP1, NEMP2, NENF, NEO1, NES, NET1, NETO1, NETO2, NEU1,
NEU3, NEU4, NEURL1, NEURL1B, NEURL2, NEURL3, NEURL4, NEUROD1, NEUROD4, NEUROG2, NF1, NF2, NFASC, NFAT5, NFATC1, NFATC2, NFATC2IP, NFATC3, NFATC4, NFE2, NFE2L1, NFE2L2, NFE2L3, NFIA, NFIB,
NFIC, NFIL3, NFIX, NFKB1, NFKB2, NFKBIA, NFKBIB, NFKBID, NFKBIE, NFKBIL1, NFKBIZ, NFRKB, NFS1, NFU1, NFX1, NFXL1, NFYA, NFYB, NFYC, NGDN, NGEF, NGFR, NGLY1, NGRN, NHEJ1,
NHERF1, NHERF2, NHLRC1, NHLRC2, NHLRC3, NHLRC4, NHP2, NHS, NHSL1, NHSL3, NIBAN1, NIBAN2, NIBAN3, NICN1, NICOL1, NID2, NIF3L1, NIFK, NIM1K, NIN, NINJ1, NINL, NIP7, NIPA1, NIPA2,
NIPAL1, NIPAL2, NIPAL3, NIPBL, NIPSNAP1, NIPSNAP2, NIPSNAP3A, NIPSNAP3B, NISCH, NIT1, NIT2, NKAIN1, NKAIN2, NKAIN3, NKAIN4, NKAP, NKAPD1, NKAPL, NKD1, NKD2, NKIRAS1, NKIRAS2, NKPD1, NKRF, NKTR,
NKX1-2, NKX2-1, NKX2-8, NKX3-1, NKX3-2, NKX6-1, NKX6-3, NLE1, NLGN1, NLGN2, NLGN4X, NLK, NLN, NLRC4, NLRC5, NLRP1, NLRP12, NLRP14, NLRX1, NMB, NMD3, NME1, NME2, NME3, NME4,
NME6, NME7, NME9, NMNAT1, NMNAT3, NMRAL1, NMRK1, NMT1, NMT2, NMU, NMUR1, NNAT, NNMT, NOA1, NOAZFP, NOB1, NOC2L, NOC3L, NOC4L, NOCT, NOD1, NOD2, NODAL, NOG, NOL10,
NOL11, NOL3, NOL4, NOL4L, NOL6, NOL7, NOL8, NOL9, NOLC1, NOM1, NOMO1, NOMO2, NOMO3, NONO, NOP10, NOP14, NOP16, NOP2, NOP53, NOP56, NOP58, NOP9, NOPCHAP1, NOS1, NOS1AP,
NOS3, NOSIP, NOSTRIN, NOTCH1, NOTCH2NLA, NOTCH3, NOTUM, NOVA1, NOVA2, NOX5, NOXA1, NOXO1, NPAS1, NPAS2, NPAS3, NPAT, NPC1, NPC1L1, NPC2, NPDC1, NPEPL1, NPEPPS, NPFFR2, NPHP1, NPHP3,
NPHP4, NPHS1, NPIPB2, NPL, NPLOC4, NPM1, NPNT, NPPB, NPPC, NPR1, NPR2, NPR3, NPRL2, NPRL3, NPTN, NPTX1, NPTX2, NPTXR, NPW, NPY2R, NPY4R, NQO1, NQO2, NR0B1, NR1D1,
NR1D2, NR1H2, NR1H3, NR1I2, NR2C1, NR2C2, NR2C2AP, NR2E1, NR2E3, NR2F1, NR2F2, NR2F6, NR3C1, NR3C2, NR4A1, NR4A2, NR4A3, NR6A1, NRARP, NRAS, NRBF2, NRBP1, NRBP2, NRCAM, NRDC,
NRDE2, NREP, NRF1, NRG1, NRG2, NRG4, NRGN, NRIP1, NRIP3, NRK, NRL, NRM, NRN1, NRN1L, NRP1, NRP2, NRROS, NRSN1, NRSN2, NRTN, NRXN1, NRXN2, NRXN3, NSA2, NSD1,
NSD2, NSD3, NSDHL, NSFL1C, NSG1, NSG2, NSL1, NSMAF, NSMCE1, NSMCE2, NSMCE3, NSMCE4A, NSMF, NSRP1, NSUN2, NSUN3, NSUN4, NSUN5, NSUN6, NSUN7, NT5C, NT5C1A, NT5C2, NT5C3A, NT5C3B,
NT5DC1, NT5DC2, NT5DC3, NT5E, NT5M, NTAN1, NTAQ1, NTF3, NTF4, NTHL1, NTMT1, NTN1, NTN3, NTN4, NTNG1, NTNG2, NTPCR, NTRK1, NTRK2, NTSR1, NUAK2, NUB1, NUBP1, NUBP2, NUCB1,
NUCB2, NUCKS1, NUCLEOLIN, NUDC, NUDCD1, NUDCD2, NUDCD3, NUDT1, NUDT10, NUDT11, NUDT12, NUDT14, NUDT15, NUDT16, NUDT16L1, NUDT17, NUDT18, NUDT19, NUDT2, NUDT21, NUDT3, NUDT4, NUDT4B, NUDT5, NUDT6,
NUDT7, NUDT8, NUDT9, NUF2, NUFIP1, NUFIP2, NUMA1, NUMB, NUMBL, NUP107, NUP133, NUP153, NUP155, NUP160, NUP188, NUP205, NUP210, NUP214, NUP35, NUP37, NUP42, NUP43, NUP50, NUP54, NUP58,
NUP62, NUP62CL, NUP85, NUP88, NUP93, NUP98, NUS1, NUSAP1, NUTF2, NUTM1, NVL, NXF1, NXN, NXNL2, NXPE3, NXPH2, NXPH3, NXPH4, NXT1, NXT2, NYAP1, OAF, OARD1, OAS3, OAT,
OAZ1, OAZ2, OAZ3, OBI1, OBP2B, OBSCN-AS1, OBSL1, OCA2, OCC1, OCEL1, OCIAD1, OCLN, OCRL, ODAD1, ODAD3, ODAD4, ODC1, ODF2, ODF2L, ODR4, OFCC1, OFD1, OGA, OGDH, OGDHL,
OGFOD1, OGFOD2, OGFOD3, OGFR, OGFRL1, OGG1, OGT, OIP5, OLA1, OLFM1, OLFM2, OLFML2A, OLFML2B, OLIG1, OLIG2, OMA1, OMG, OMP, ONECUT1, ONECUT2, OPA1, OPA3, OPCML, OPHN1, OPLAH,
OPN3, OPN4, OPRD1, OPRL1, OPTN, OR56A3, ORAI1, ORAI3, ORC1, ORC2, ORC3, ORC4, ORC5, ORC6, ORMDL1, ORMDL2, ORMDL3, OS9, OSBP, OSBP2, OSBPL10, OSBPL11, OSBPL1A, OSBPL2, OSBPL3,
OSBPL5, OSBPL6, OSBPL7, OSBPL8, OSBPL9, OSCAR, OSER1, OSGEP, OSGEPL1, OSGIN1, OSGIN2, OSM, OSMR, OSR1, OSR2, OST4, OSTC, OSTF1, OSTM1, OTOA, OTOG, OTOP3, OTUB2, OTUD1, OTUD3,
OTUD4, OTUD5, OTUD6B, OTUD7A, OTUD7B, OTULIN, OTX1, OVCA2, OVOL1, OVOL2, OXA1L, OXCT1, OXGR1, OXLD1, OXNAD1, OXR1, OXSM, OXSR1, OXTR, P2RX1, P2RX4, P2RX5, P2RX6, P2RX7, P2RY1,
P2RY14, P2RY2, P2RY6, P2RY8, P3H1, P3H2, P3H3, P3H4, P4HA1, P4HA2, P4HA3, P4HB, P4HTM, PA2G4, PAAF1, PAAT, PABIR1, PABIR2, PABIR3, PABPC1, PABPC1L, PABPC4, PABPN1, PACC1, PACRG,
PACRGL, PACS1, PACS2, PACSIN1, PACSIN2, PACSIN3, PADI2, PAF1, PAFAH1B1, PAFAH1B2, PAFAH1B3, PAFAH2, PAG1, PAGE1, PAGE2, PAGE2B, PAGE3, PAGE5, PAGR1, PAH, PAICS, PAIP1, PAIP2, PAIP2B, PAK1,
PAK1IP1, PAK2, PAK3, PAK4, PAK5, PALB2, PALD1, PALLD, PALM, PALM2AKAP2, PALM3, PALS1, PALS2, PAM, PAM16, PAMR1, PAN2, PAN3, PANK1, PANK2, PANK3, PANK4, PANO1, PANX1, PANX2,
PAOX, PAPLN, PAPOLA, PAPOLB, PAPOLG, PAPSS1, PAQR3, PAQR4, PAQR5, PAQR7, PAQR8, PAQR9, PARD3, PARD3B, PARD6A, PARD6B, PARD6G, PARG, PARK7, PARL, PARM1, PARN, PARP1, PARP10, PARP11,
PARP12, PARP16, PARP2, PARP3, PARP4, PARP6, PARP8, PARP9, PARPBP, PARS2, PARVA, PARVB, PASD1, PASK, PATJ, PATL1, PATL2, PATZ1, PAWR, PAX2, PAX5, PAX6, PAX9, PAXBP1, PAXIP1,
PAXX, PBDC1, PBK, PBRM1, PBX1, PBX2, PBX3, PBX4, PC, PCBD1, PCBD2, PCBP1, PCBP2, PCBP3, PCBP4, PCCA, PCCB, PCDH1, PCDH10, PCDH15, PCDH17, PCDH19, PCDH7, PCDH8, PCDH9,
PCDHA13, PCDHAC1, PCDHB16, PCDHB3, PCDHGB4, PCDHGB5, PCDHGB6, PCDHGB7, PCDHGC3, PCED1A, PCED1B, PCF11, PCGF1, PCGF2, PCGF3, PCGF5, PCGF6, PCID2, PCIF1, PCK2, PCLAF, PCLO, PCM1, PCMT1, PCMTD1,
PCMTD2, PCNA, PCNP, PCNT, PCNX1, PCNX2, PCNX3, PCNX4, PCOLCE, PCOLCE2, PCSK1, PCSK1N, PCSK2, PCSK4, PCSK6, PCSK7, PCSK9, PCTP, PCYOX1, PCYOX1L, PCYT1A, PCYT2, PDAP1, PDCD1, PDCD10,
PDCD11, PDCD1LG2, PDCD2, PDCD2L, PDCD4, PDCD5, PDCD6, PDCD6IP, PDCL, PDCL3, PDE11A, PDE12, PDE1B, PDE1C, PDE2A, PDE3A, PDE3B, PDE4A, PDE4C, PDE4D, PDE4DIP, PDE5A, PDE6D, PDE6G, PDE7A,
PDE7B, PDE8A, PDE9A, PDF, PDGFA, PDGFB, PDGFC, PDGFD, PDGFRB, PDHA1, PDHB, PDHX, PDIA2, PDIA3, PDIA4, PDIA5, PDIA6, PDIK1L, PDK1, PDK2, PDK3, PDK4, PDLIM1, PDLIM3, PDLIM4,
PDLIM5, PDLIM7, PDP1, PDP2, PDPK1, PDPR, PDRG1, PDS5A, PDS5B, PDSS1, PDSS2, PDX1, PDXDC1, PDXK, PDXP, PDZD11, PDZD2, PDZD4, PDZD7, PDZD8, PDZRN3, PEA15, PEAK1, PEAK3, PEAR1,
PEBP1, PEBP4, PECAM1, PECR, PEDS1, PEDS1-UBE2V1, PEF1, PEG3, PELI1, PELI2, PELI3, PELO, PELP1, PEMT, PENK, PEPD, PER1, PER2, PER3, PERCC1, PERM1, PERP, PES1, PET100, PET117,
PEX1, PEX10, PEX11A, PEX11B, PEX11G, PEX12, PEX13, PEX14, PEX16, PEX2, PEX26, PEX3, PEX39, PEX5, PEX5L, PEX6, PEX7, PFAS, PFDN1, PFDN2, PFDN4, PFDN5, PFKFB1, PFKFB2, PFKFB3,
PFKFB4, PFKL, PFKM, PFKP, PFN1, PFN2, PFN3, PFN4, PGAM1, PGAM5, PGAP1, PGAP2, PGAP3, PGAP4, PGAP6, PGBD1, PGBD2, PGBD3, PGBD4, PGBD5, PGCKA1, PGD, PGF, PGGHG, PGGT1B,
PGK1, PGLS, PGLYRP4, PGM1, PGM2, PGM2L1, PGM3, PGP, PGPEP1, PGR, PGRMC1, PGRMC2, PGS1, PHACTR2, PHACTR4, PHAF1, PHAX, PHB1, PHB2, PHC1, PHC2, PHC3, PHETA1, PHETA2, PHF1,
PHF10, PHF11, PHF12, PHF13, PHF14, PHF19, PHF2, PHF20, PHF20L1, PHF21A, PHF21B, PHF23, PHF24, PHF3, PHF5A, PHF6, PHF7, PHF8, PHGDH, PHIP, PHKA1, PHKA2, PHKB, PHKG2, PHLDA1,
PHLDA2, PHLDA3, PHLDB1, PHLDB2, PHLDB3, PHLPP1, PHLPP2, PHOSPHO1, PHOSPHO2, PHPT1, PHRF1, PHTF1, PHTF2, PHYH, PHYHIP, PHYHIPL, PHYKPL, PI4K2A, PI4K2B, PI4KA, PI4KB, PIANP, PIAS1, PIAS2, PIAS3,
PIAS4, PIBF1, PICALM, PICK1, PID1, PIDD1, PIERCE1, PIERCE2, PIEZO1, PIEZO2, PIF1, PIGA, PIGB, PIGBOS1, PIGC, PIGF, PIGG, PIGH, PIGK, PIGL, PIGM, PIGN, PIGO, PIGP, PIGQ,
PIGS, PIGT, PIGU, PIGV, PIGW, PIGX, PIGY, PIGZ, PIH1D1, PIH1D2, PIK3AP1, PIK3C2A, PIK3C2B, PIK3C3, PIK3CA, PIK3CB, PIK3CD, PIK3IP1, PIK3R1, PIK3R2, PIK3R3, PIK3R4, PIK3R5, PIKFYVE, PILRA,
PIM1, PIM2, PIM3, PIMREG, PIN1, PIN4, PINK1, PINLYP, PINX1, PIP4K2A, PIP4K2B, PIP4K2C, PIP4P1, PIP5K1A, PIP5K1B, PIP5K1C, PIP5KL1, PIPOX, PIR, PISD, PITHD1, PITPNA, PITPNB, PITPNC1, PITPNM1,
PITPNM2, PITPNM3, PITRM1, PITX1, PITX2, PITX3, PIWIL4, PJA1, PJA2, PJVK, PKD1, PKD1L2, PKD2, PKD2L2, PKDCC, PKHD1L1, PKIA, PKIB, PKIG, PKM, PKMYT1, PKN1, PKN2, PKN3, PKNOX1,
PKNOX2, PKP1, PKP2, PKP3, PKP4, PLA2G12A, PLA2G15, PLA2G3, PLA2G4A, PLA2G4B, PLA2G4C, PLA2G4D, PLA2G4F, PLA2G6, PLA2G7, PLA2R1, PLAA, PLAAT1, PLAAT3, PLAAT5, PLAC8, PLAG1, PLAGL1, PLAGL2, PLAT,
PLAU, PLAUR, PLBD1, PLBD2, PLCB1, PLCB2, PLCB3, PLCB4, PLCD1, PLCD3, PLCG1, PLCG2, PLCH1, PLCL1, PLCL2, PLCXD1, PLCXD2, PLCXD3, PLD1, PLD2, PLD3, PLD4, PLD5, PLD6, PLEC,
PLEK2, PLEKHA1, PLEKHA2, PLEKHA3, PLEKHA4, PLEKHA5, PLEKHA6, PLEKHA7, PLEKHA8, PLEKHB1, PLEKHB2, PLEKHD1, PLEKHF1, PLEKHF2, PLEKHG1, PLEKHG2, PLEKHG3, PLEKHG4, PLEKHG4B, PLEKHG5, PLEKHG6, PLEKHH1, PLEKHH2, PLEKHH3, PLEKHJ1,
PLEKHM1, PLEKHM2, PLEKHN1, PLEKHO1, PLEKHO2, PLGRKT, PLIN1, PLIN2, PLIN3, PLIN4, PLIN5, PLK1, PLK2, PLK3, PLK4, PLK5, PLLP, PLOD1, PLOD2, PLOD3, PLP2, PLPBP, PLPP1, PLPP2, PLPP3,
PLPP5, PLPP6, PLPPR1, PLPPR2, PLPPR3, PLRG1, PLS1, PLS3, PLSCR1, PLSCR2, PLSCR3, PLSCR4, PLTP, PLXDC1, PLXDC2, PLXNA1, PLXNA2, PLXNA3, PLXNA4, PLXNB1, PLXNB2, PLXNC1, PLXND1, PM20D2, PMAIP1,
PMEL, PMEPA1, PMF1, PML, PMM1, PMM2, PMP22, PMPCA, PMPCB, PMS1, PMS2, PMVK, PNCK, PNISR, PNKD, PNKP, PNMA1, PNMA2, PNMA3, PNMA8A, PNMA8B, PNMT, PNN, PNO1, PNPLA2,
PNPLA3, PNPLA4, PNPLA5, PNPLA6, PNPLA7, PNPLA8, PNPO, PNPT1, PNRC1, PNRC2, POC1A, POC1B, POC1B-GALNT4, POC5, PODXL, POFUT1, POFUT2, POFUT3, POFUT4, POGK, POGLUT1, POGLUT2, POGLUT3, POGZ, POLA1,
POLA2, POLB, POLD1, POLD2, POLD3, POLD4, POLDIP2, POLDIP3, POLE, POLE2, POLE3, POLE4, POLG, POLG2, POLH, POLI, POLK, POLL, POLM, POLN, POLR1A, POLR1B, POLR1C, POLR1D, POLR1E,
POLR1F, POLR1G, POLR1H, POLR2A, POLR2B, POLR2C, POLR2D, POLR2E, POLR2F, POLR2G, POLR2H, POLR2I, POLR2J, POLR2J2, POLR2J3, POLR2K, POLR2L, POLR2M, POLR3A, POLR3B, POLR3C, POLR3D, POLR3E, POLR3F, POLR3G,
POLR3GL, POLR3H, POLR3K, POLRMT, POM121, POM121C, POM121L2, POMGNT1, POMGNT2, POMK, POMP, POMT1, POMT2, POMZP3, PON2, PON3, POP1, POP4, POP5, POP7, POPDC1, POPDC2, POPDC3, POR, PORCN,
POT1, POTEF, POU2AF3, POU2F1, POU2F2, POU3F1, POU3F2, POU4F1, POU6F1, POU6F2, PPA1, PPA2, PPAN, PPARA, PPARD, PPARG, PPARGC1B, PPAT, PPCDC, PPCS, PPDPF, PPFIA1, PPFIA3, PPFIA4, PPFIBP1,
PPFIBP2, PPHLN1, PPIA, PPIB, PPIC, PPID, PPIE, PPIF, PPIG, PPIH, PPIL1, PPIL2, PPIL3, PPIL4, PPIL6, PPIP5K2, PPL, PPM1A, PPM1B, PPM1D, PPM1E, PPM1F, PPM1G, PPM1H, PPM1J,
PPM1K, PPM1L, PPM1M, PPM1N, PPME1, PPOX, PPP1CA, PPP1CB, PPP1CC, PPP1R10, PPP1R11, PPP1R12A, PPP1R12B, PPP1R12C, PPP1R13B, PPP1R13L, PPP1R14A, PPP1R14B, PPP1R14C, PPP1R15A, PPP1R15B, PPP1R16A, PPP1R16B, PPP1R18, PPP1R1C,
PPP1R2, PPP1R21, PPP1R26, PPP1R27, PPP1R35, PPP1R36, PPP1R37, PPP1R3B, PPP1R3C, PPP1R3D, PPP1R3E, PPP1R3F, PPP1R3G, PPP1R42, PPP1R7, PPP1R8, PPP1R9B, PPP2CA, PPP2CB, PPP2R1A, PPP2R1B, PPP2R2A, PPP2R2B, PPP2R2C, PPP2R2D,
PPP2R3A, PPP2R3B, PPP2R3C, PPP2R5A, PPP2R5B, PPP2R5C, PPP2R5D, PPP2R5E, PPP3CA, PPP3CB, PPP3CC, PPP3R1, PPP4R1, PPP4R2, PPP4R3A, PPP4R3B, PPP4R4, PPP5C, PPP5D1P, PPP6C, PPP6R1, PPP6R2, PPP6R3, PPRC1, PPT1,
PPT2, PPTC7, PPWD1, PQBP1, PRADC1, PRAF2, PRAG1, PRAME, PRAP1, PRC1, PRCC, PRCP, PRDM1, PRDM10, PRDM11, PRDM15, PRDM16, PRDM2, PRDM4, PRDM5, PRDM6, PRDM9, PRDX1, PRDX2, PRDX3,
PRDX4, PRDX5, PRDX6, PREB, PRELID1, PRELID2, PRELID3A, PRELID3B, PRELP, PREP, PREPL, PREX1, PREX2, PRH1, PRICKLE1, PRICKLE2, PRICKLE3, PRICKLE4, PRIM1, PRIM2, PRIMA1, PRIMPOL, PRKAA1, PRKAA2, PRKAB1,
PRKAB2, PRKACA, PRKACB, PRKAG2, PRKAR1A, PRKAR1B, PRKAR2A, PRKAR2B, PRKCA, PRKCB, PRKCD, PRKCE, PRKCG, PRKCH, PRKCI, PRKCQ, PRKCSH, PRKCZ, PRKD2, PRKD3, PRKDC, PRKG1, PRKG2, PRKN, PRKRA,
PRKRIP1, PRKX, PRLR, PRMT1, PRMT2, PRMT2IP, PRMT3, PRMT5, PRMT6, PRMT7, PRMT8, PRMT9, PRND, PRNP, PROC, PROCA1, PROCR, PRODH2, PROKR1, PROM1, PRORP, PROS1, PROSER1, PROSER2, PROSER3,
PROX1, PRP4K, PRPF18, PRPF19, PRPF3, PRPF31, PRPF38A, PRPF38B, PRPF39, PRPF4, PRPF40A, PRPF40B, PRPF6, PRPF8, PRPH, PRPS1, PRPSAP1, PRPSAP2, PRR11, PRR12, PRR13, PRR14, PRR14L, PRR15, PRR15L,
PRR16, PRR19, PRR29, PRR3, PRR34, PRR35, PRR4, PRR5, PRR5-ARHGAP8, PRR5L, PRR7, PRRC1, PRRC2A, PRRC2B, PRRC2C, PRRG1, PRRG2, PRRG3, PRRG4, PRRT1, PRRT1B, PRRT2, PRRT3, PRRT4, PRRX2,
PRSS12, PRSS16, PRSS21, PRSS22, PRSS23, PRSS27, PRSS3, PRSS35, PRSS36, PRSS45P, PRSS50, PRSS51, PRSS8, PRUNE1, PRXL2A, PRXL2B, PRXL2C, PSAP, PSAPL1, PSAT1, PSCA, PSD, PSD3, PSD4, PSEN1,
PSEN2, PSENEN, PSG5, PSIP1, PSKH1, PSKH2, PSMA1, PSMA2, PSMA3, PSMA4, PSMA5, PSMA6, PSMA7, PSMB1, PSMB10, PSMB2, PSMB3, PSMB4, PSMB5, PSMB6, PSMB7, PSMB8, PSMB9, PSMC1, PSMC2,
PSMC3, PSMC3IP, PSMC4, PSMC5, PSMC6, PSMD1, PSMD10, PSMD11, PSMD12, PSMD13, PSMD14, PSMD2, PSMD3, PSMD4, PSMD5, PSMD6, PSMD7, PSMD8, PSMD9, PSME1, PSME2, PSME3, PSME3IP1, PSME4, PSMF1,
PSMG1, PSMG2, PSMG3, PSMG4, PSORS1C1, PSPC1, PSPH, PSRC1, PSTK, PSTPIP1, PSTPIP2, PTAFR, PTAR1, PTBP1, PTBP2, PTBP3, PTCD1, PTCD2, PTCD3, PTCH1, PTCH2, PTDSS1, PTDSS2, PTEN, PTER,
PTGDS, PTGER1, PTGER2, PTGER3, PTGER4, PTGES, PTGES2, PTGES3, PTGES3L, PTGFRN, PTGR1, PTGR2, PTGR3, PTGS1, PTGS2, PTH1R, PTH2R, PTHLH, PTK2, PTK2B, PTK6, PTK7, PTMA, PTOV1, PTP4A1,
PTP4A2, PTP4A3, PTPA, PTPDC1, PTPMT1, PTPN1, PTPN11, PTPN12, PTPN13, PTPN14, PTPN18, PTPN2, PTPN20, PTPN21, PTPN22, PTPN23, PTPN3, PTPN4, PTPN6, PTPN7, PTPN9, PTPRA, PTPRB, PTPRD, PTPRE,
PTPRF, PTPRG, PTPRJ, PTPRK, PTPRM, PTPRN, PTPRN2, PTPRR, PTPRS, PTPRU, PTPRZ1, PTRH1, PTRH2, PTRHD1, PTS, PTTG1, PTTG1IP, PUDP, PUF60, PUM1, PUM2, PUM3, PURA, PURB, PURG,
PUS1, PUS3, PUS7, PUS7L, PUSL1, PVALB, PVR, PWP1, PWWP2A, PWWP2B, PWWP3A, PXDC1, PXDN, PXK, PXMP2, PXMP4, PXN, PXT1, PXYLP1, PYCARD, PYCR1, PYCR2, PYCR3, PYDC1, PYGB,
PYGL, PYGM, PYGO2, PYM1, PYROXD1, PYROXD2, PYURF, QARS1, QDPR, QKI, QNG1, QPCTL, QRICH1, QSER1, QSOX1, QSOX2, QTGAL, QTMAN, QTRT1, QTRT2, R3HCC1, R3HCC1L, R3HDM1, R3HDM2, R3HDM4,
RAB10, RAB11A, RAB11B, RAB11FIP1, RAB11FIP2, RAB11FIP3, RAB11FIP4, RAB11FIP5, RAB12, RAB13, RAB14, RAB15, RAB17, RAB18, RAB19, RAB1A, RAB1B, RAB20, RAB21, RAB22A, RAB23, RAB24, RAB25, RAB26, RAB27A,
RAB28, RAB29, RAB2A, RAB2B, RAB30, RAB31, RAB32, RAB33A, RAB33B, RAB34, RAB35, RAB36, RAB37, RAB38, RAB39A, RAB3A, RAB3B, RAB3C, RAB3D, RAB3GAP2, RAB3IL1, RAB3IP, RAB40B, RAB40C, RAB4A,
RAB4B, RAB5A, RAB5B, RAB5C, RAB5IF, RAB6A, RAB6B, RAB6C, RAB6D, RAB7A, RAB7B, RAB8A, RAB8B, RAB9A, RAB9B, RABAC1, RABEP1, RABEP2, RABEPK, RABGAP1, RABGAP1L, RABGEF1, RABGGTA, RABGGTB, RABIF,
RABL2A, RABL2B, RABL3, RABL6, RAC1, RAC2, RAC3, RACGAP1, RACK1, RAD1, RAD17, RAD18, RAD21, RAD21L1, RAD23A, RAD23B, RAD50, RAD51, RAD51AP1, RAD51C, RAD51D, RAD52, RAD54B, RAD54L, RAD9A,
RAD9B, RADIL, RADX, RAE1, RAET1G, RAET1L, RAF1, RAG1, RAI1, RAI14, RAI2, RALA, RALB, RALBP1, RALGAPA1, RALGAPA2, RALGAPB, RALGDS, RALGPS1, RALGPS2, RALY, RALYL, RAN, RANBP1, RANBP10,
RANBP17, RANBP2, RANBP3, RANBP6, RANBP9, RANGAP1, RANGRF, RAP1A, RAP1B, RAP1GAP, RAP1GAP2, RAP1GDS1, RAP2A, RAP2B, RAPGEF2, RAPGEF3, RAPGEF4, RAPGEF5, RAPGEF6, RAPGEFL1, RAPH1, RARA, RARG, RARRES2, RARS1,
RARS2, RASA1, RASA2, RASA3, RASAL1, RASAL2, RASAL3, RASD1, RASD2, RASEF, RASGEF1A, RASGEF1B, RASGEF1C, RASGRF1, RASGRF2, RASGRP1, RASGRP2, RASGRP3, RASGRP4, RASIP1, RASL10B, RASL11A, RASL11B, RASL12, RASSF1,
RASSF10, RASSF3, RASSF4, RASSF5, RASSF6, RASSF7, RASSF8, RAVER1, RAVER2, RAX2, RB1, RB1CC1, RBAK, RBAK-RBAKDN, RBBP4, RBBP5, RBBP6, RBBP7, RBBP8, RBBP8NL, RBBP9, RBCK1, RBFA, RBFOX1, RBFOX2,
RBFOX3, RBIS, RBKS, RBL1, RBL2, RBM10, RBM11, RBM12, RBM12B, RBM14, RBM15, RBM15B, RBM17, RBM18, RBM19, RBM20, RBM22, RBM23, RBM25, RBM26, RBM27, RBM28, RBM3, RBM33, RBM34,
RBM38, RBM39, RBM4, RBM42, RBM43, RBM45, RBM47, RBM48, RBM4B, RBM5, RBM6, RBM7, RBM8A, RBMS1, RBMS2, RBMS3, RBMX, RBMX2, RBMXL1, RBP1, RBP4, RBP5, RBPJ, RBPJL, RBSN,
RBX1, RC3H1, RC3H2, RCAN1, RCAN2, RCAN3, RCBTB1, RCBTB2, RCC1, RCC1L, RCC2, RCCD1, RCE1, RCHY1, RCL1, RCN1, RCN2, RCN3, RCOR1, RCOR2, RCOR3, RCSD1, RDH10, RDH11, RDH13,
RDH14, RDH5, RDM1, RDX, RECK, RECQL, RECQL4, RECQL5, REEP1, REEP2, REEP3, REEP4, REEP5, REEP6, REL, RELA, RELB, RELCH, RELL1, RELL2, RELN, RELT, REM2, REN, RENBP,
REPIN1, REPS1, REPS2, RER1, RERE, RERG, RERGL, RESF1, RESP18, REST, RET, RETREG1, RETREG2, RETREG3, RETSAT, REV1, REV3L, REX1BD, REXO1, REXO2, REXO4, REXO5, RFC1, RFC2, RFC3,
RFC4, RFC5, RFESD, RFFL, RFK, RFLNA, RFNG, RFPL2, RFT1, RFWD3, RFX1, RFX2, RFX3, RFX4, RFX5, RFX6, RFX7, RFXANK, RFXAP, RGCC, RGL1, RGL2, RGMA, RGMB, RGP1,
RGPD2, RGR, RGS10, RGS11, RGS12, RGS14, RGS16, RGS17, RGS19, RGS2, RGS20, RGS3, RGS5, RGS6, RGS7, RGS7BP, RGS9, RGS9BP, RHBDD1, RHBDD2, RHBDD3, RHBDF1, RHBDF2, RHBDL1, RHBDL2,
RHBDL3, RHBG, RHCE, RHEB, RHEBL1, RHOA, RHOB, RHOBTB1, RHOBTB2, RHOBTB3, RHOC, RHOD, RHOF, RHOG, RHOQ, RHOT1, RHOT2, RHOV, RHPN1, RHPN2, RIBC1, RIC1, RIC3, RIC8A, RIC8B,
RICTOR, RIDA, RIF1, RILP, RILPL1, RILPL2, RIMKLA, RIMKLB, RIMOC1, RIMS1, RIMS2, RIMS3, RIMS4, RIN1, RIN2, RING1, RINL, RINT1, RIOK1, RIOK2, RIOK3, RIOX1, RIOX2, RIPK1, RIPK2,
RIPK4, RIPOR1, RIPOR2, RIPOR3, RIT1, RITA1, RLF, RLIG1, RLIM, RLN1, RMC1, RMDN1, RMDN2, RMDN3, RMI1, RMI2, RMND1, RMND5A, RMND5B, RMP64, RNASE4, RNASE6, RNASE8, RNASEH1, RNASEH2A,
RNASEH2B, RNASEH2C, RNASEL, RNASET2, RND1, RND2, RND3, RNF10, RNF103, RNF11, RNF111, RNF113A, RNF114, RNF115, RNF121, RNF122, RNF123, RNF126, RNF13, RNF130, RNF135, RNF138, RNF139, RNF14, RNF141,
RNF144A, RNF144B, RNF145, RNF146, RNF149, RNF150, RNF151, RNF152, RNF157, RNF166, RNF167, RNF168, RNF169, RNF170, RNF175, RNF180, RNF181, RNF182, RNF183, RNF187, RNF19A, RNF19B, RNF2, RNF20, RNF207,
RNF208, RNF212, RNF212B, RNF213, RNF214, RNF215, RNF216, RNF217, RNF220, RNF223, RNF224, RNF225, RNF227, RNF24, RNF25, RNF26, RNF31, RNF32, RNF34, RNF38, RNF39, RNF4, RNF40, RNF41, RNF43,
RNF44, RNF5, RNF6, RNF7, RNF8, RNFT1, RNFT2, RNGTT, RNH1, RNLS, RNMT, RNPC3, RNPEP, RNPEPL1, RNPS1, RO60, ROBO1, ROBO3, ROCK1, ROCK2, ROGDI, ROM1, ROMO1, ROPN1L, ROR1,
ROR2, RORC, RP2, RP9, RPA1, RPA2, RPA3, RPAIN, RPAP1, RPAP2, RPAP3, RPE, RPF1, RPF2, RPGR, RPGRIP1L, RPIA, RPL10, RPL10A, RPL10L, RPL11, RPL12, RPL13, RPL13A, RPL14,
RPL15, RPL17, RPL17-C18orf32, RPL18, RPL18A, RPL19, RPL21, RPL22, RPL22L1, RPL23, RPL23A, RPL24, RPL26, RPL26L1, RPL27, RPL27A, RPL28, RPL29, RPL3, RPL30, RPL31, RPL32, RPL34, RPL35, RPL35A,
RPL36, RPL36A, RPL36A-HNRNPH2, RPL36AL, RPL37, RPL37A, RPL38, RPL39, RPL39L, RPL3L, RPL4, RPL41, RPL5, RPL6, RPL7, RPL7A, RPL7L1, RPL8, RPL9, RPLP0, RPLP1, RPLP2, RPN1, RPP14, RPP21,
RPP25, RPP25L, RPP30, RPP38, RPP40, RPRD1A, RPRD1B, RPRD2, RPRML, RPS10, RPS10-NUDT3, RPS11, RPS12, RPS13, RPS14, RPS15, RPS15A, RPS16, RPS17, RPS19, RPS19BP1, RPS2, RPS20, RPS21, RPS23,
RPS24, RPS25, RPS26, RPS27, RPS27A, RPS27L, RPS28, RPS29, RPS3, RPS3A, RPS4X, RPS5, RPS6, RPS6KA1, RPS6KA2, RPS6KA3, RPS6KA4, RPS6KA5, RPS6KA6, RPS6KB1, RPS6KB2, RPS6KC1, RPS7, RPS8, RPS9,
RPSA, RPUSD1, RPUSD2, RPUSD3, RPUSD4, RRAD, RRAGA, RRAGB, RRAGC, RRAGD, RRAS, RRAS2, RRBP1, RREB1, RRM1, RRM2, RRM2B, RRN3, RRP1, RRP12, RRP15, RRP1B, RRP36, RRP7A, RRP8,
RRP9, RRS1, RSAD1, RSAD2, RSBN1, RSBN1L, RSF1, RSL1D1, RSL24D1, RSPH1, RSPH14, RSPH3, RSPH4A, RSPH6A, RSPO2, RSPO3, RSPO4, RSPRY1, RSRC1, RSRC2, RSRP1, RSU1, RTBDN, RTCA, RTCB,
RTEL1, RTEL1-TNFRSF6B, RTF1, RTF2, RTKN, RTKN2, RTL10, RTL5, RTL6, RTL8A, RTL8B, RTL8C, RTN1, RTN2, RTN3, RTN4, RTN4R, RTN4RL1, RTN4RL2, RTRAF, RTTN, RUBCN, RUBCNL, RUFY1, RUFY2,
RUFY3, RUMY1, RUMY2, RUNDC1, RUNDC3A, RUNDC3B, RUNX1, RUNX1T1, RUNX2, RUNX3, RUSC1, RUSC2, RUSF1, RUVBL1, RUVBL2, RWDD1, RWDD2A, RWDD2B, RWDD3, RWDD4, RXFP1, RXFP2, RXFP3, RXFP4, RXRA,
RXRB, RXYLT1, RYBP, RYK, RYR1, RYR2, RYR3, S100A1, S100A10, S100A11, S100A13, S100A14, S100A16, S100A2, S100A4, S100A6, S100A9, S100PBP, S100Z, S1PR1, S1PR2, S1PR3, S1PR5, SAAL1, SAC3D1,
SACK1A, SACK1B, SACK1D, SACK1F, SACK1G, SACK1H, SACM1L, SACS, SAE1, SAFB, SAFB2, SALL1, SALL4, SAMD10, SAMD11, SAMD12, SAMD13, SAMD14, SAMD15, SAMD3, SAMD4A, SAMD4B, SAMD5, SAMD8, SAMHD1,
SAMM50, SAMTOR, SANBR, SAP130, SAP18, SAP25, SAP30, SAP30BP, SAP30L, SAPCD2, SAR1A, SAR1B, SARAF, SARM1, SARNP, SARS1, SARS2, SART1, SART3, SASS6, SAT1, SAT2, SATB1, SATB2, SATL1,
SAV1, SAXO1, SAXO2, SAXO4, SAXO5, SAXO6, SAYSD1, SBDS, SBF1, SBF2, SBK1, SBNO1, SBNO2, SBSN, SC5D, SCAF1, SCAF11, SCAF4, SCAF8, SCAI, SCAMP1, SCAMP2, SCAMP3, SCAMP4, SCAMP5,
SCAND1, SCAND3, SCAP, SCAPER, SCARA3, SCARA5, SCARB1, SCARB2, SCARF2, SCCPDH, SCD, SCD5, SCEL, SCFD1, SCFD2, SCG2, SCG3, SCGB2B2, SCGN, SCHIP1, SCIN, SCLT1, SCLY, SCMH1, SCML1,
SCML2, SCN1B, SCN3B, SCN4A, SCN4B, SCN5A, SCN9A, SCNM1, SCNN1A, SCNN1B, SCNN1D, SCNN1G, SCO1, SCO2, SCOC, SCP2, SCPEP1, SCRIB, SCRN2, SCRN3, SCRT1, SCUBE1, SCUBE2, SCUBE3, SCX,
SCYGR1, SCYL1, SCYL2, SCYL3, SDAD1, SDC1, SDC2, SDC3, SDC4, SDCBP, SDCBP2, SDCCAG8, SDE2, SDF2, SDF2L1, SDF4, SDHA, SDHAF1, SDHAF2, SDHAF3, SDHAF4, SDHB, SDHC, SDHD, SDK1,
SDK2, SDR16C5, SDR39U1, SDR42E1, SDSL, SEC11A, SEC11C, SEC13, SEC14L1, SEC14L2, SEC14L4, SEC14L5, SEC16A, SEC16B, SEC22A, SEC22B, SEC22C, SEC23A, SEC23B, SEC23IP, SEC24A, SEC24B, SEC24C, SEC24D, SEC31A,
SEC61A1, SEC61A2, SEC61B, SEC61G, SEC62, SEC63, SECISBP2, SECISBP2L, SECTM1, SEH1L, SEL1L, SEL1L2, SEL1L3, SELENBP1, SELENOF, SELENOH, SELENOI, SELENOK, SELENOM, SELENON, SELENOO, SELENOP, SELENOS, SELENOT, SELENOW,
SEM1, SEMA3A, SEMA3B, SEMA3C, SEMA3D, SEMA3F, SEMA4A, SEMA4B, SEMA4C, SEMA4D, SEMA4F, SEMA5A, SEMA6A, SEMA6B, SEMA6C, SEMA6D, SEMA7A, SENP1, SENP2, SENP3, SENP3-EIF4A1, SENP5, SENP6, SENP7, SENP8,
SEPHS1, SEPSECS, SEPTIN1, SEPTIN10, SEPTIN11, SEPTIN2, SEPTIN4, SEPTIN5, SEPTIN7, SEPTIN8, SEPTIN9, SERAC1, SERBP1, SERF2, SERGEF, SERHL2, SERINC1, SERINC2, SERINC3, SERINC4, SERINC5, SERP1, SERPINA1, SERPINA3, SERPINB1,
SERPINB13, SERPINB5, SERPINB8, SERPINB9, SERPINC1, SERPINE1, SERPINE2, SERPINF1, SERPINF2, SERPINH1, SERPINI1, SERTAD1, SERTAD2, SERTAD3, SERTAD4, SESN1, SESN2, SESN3, SESTD1, SET, SETBP1, SETD1A, SETD1B, SETD2, SETD3,
SETD4, SETD5, SETD6, SETD7, SETD9, SETDB1, SETDB2, SETMAR, SETX, SEZ6, SEZ6L2, SF1, SF3A1, SF3A2, SF3A3, SF3B1, SF3B2, SF3B3, SF3B5, SF3B6, SFI1, SFMBT1, SFMBT2, SFN, SFPQ,
SFR1, SFRP1, SFSWAP, SFT2D1, SFT2D2, SFT2D3, SFTA2, SFTPC, SFXN1, SFXN2, SFXN3, SFXN4, SFXN5, SGCA, SGCB, SGCE, SGF29, SGIP1, SGK1, SGK2, SGK3, SGMS1, SGMS2, SGO1, SGO2,
SGPL1, SGPP1, SGPP2, SGSH, SGSM1, SGSM2, SGSM3, SGTA, SGTB, SH2B1, SH2B2, SH2B3, SH2D3A, SH2D3C, SH2D4A, SH2D5, SH2D6, SH2D7, SH3BGR, SH3BGRL, SH3BGRL2, SH3BGRL3, SH3BP1, SH3BP2, SH3BP4,
SH3BP5, SH3BP5L, SH3GL1, SH3GL2, SH3GL3, SH3GLB1, SH3GLB2, SH3KBP1, SH3PXD2A, SH3PXD2B, SH3RF1, SH3RF2, SH3RF3, SH3TC1, SH3TC2, SH3YL1, SHANK1, SHANK2, SHARPIN, SHB, SHBG, SHC1, SHC2, SHC3, SHC4,
SHCBP1, SHF, SHFL, SHH, SHISA2, SHISA4, SHISA5, SHISA7, SHISA9, SHKBP1, SHLD2, SHLD3, SHMT1, SHMT2, SHOC1, SHOC2, SHOX2, SHPK, SHPRH, SHQ1, SHROOM1, SHROOM2, SHROOM3, SHROOM4, SHTN1,
SIAH1, SIAH2, SIDT1, SIDT2, SIGIRR, SIGLEC6, SIGLECL1, SIGMAR1, SIK2, SIK3, SIKE1, SIL1, SIM2, SIN3A, SIN3B, SINHCAF, SIPA1, SIPA1L1, SIPA1L3, SIRAL1, SIRAL2, SIRPA, SIRT1, SIRT2, SIRT3,
SIRT4, SIRT5, SIRT6, SIRT7, SIT1, SIVA1, SIX1, SIX2, SIX3, SIX4, SIX5, SKA1, SKA2, SKA3, SKAP1, SKAP2, SKI, SKIC2, SKIC3, SKIC8, SKIDA1, SKIL, SKOR1, SKP1, SKP2
